Organism: Homo sapiens
Source: miEAA, GO Annotations indirect mature

microRNAs (13):
- hsa-miR-6819-3p
- hsa-miR-335-5p
- hsa-miR-4691-5p
- hsa-miR-7156-3p
- hsa-miR-6749-3p
- hsa-miR-6801-3p
- hsa-miR-6810-3p
- hsa-miR-4725-5p
- hsa-miR-6877-3p
- hsa-miR-6812-3p
- hsa-miR-1236-3p
- hsa-miR-1184
- hsa-miR-6792-3p

microRNA set: regulation of neutrophil mediated cytotoxicity (GO:0070948)
